# future neurohypophysis

Organism: Mus musculus
Source: Alliance of Genome Resources curated wild-type expression
Aspect: anatomical structure

Genes expressed here (13):
- Tbx2 (T-box 2): (TS17, RNA in situ) PMID:23674600; (TS15, RNA in situ) PMID:23674600
- Fgf10 (fibroblast growth factor 10): (TS17, RNA in situ) PMID:19229337; (TS17, RNA in situ) PMID:23674600
- Fgf8 (fibroblast growth factor 8): (TS17, RNA in situ) PMID:23674600; (TS15, RNA in situ) PMID:7768185
- Tbx3 (T-box 3): (TS15, RNA in situ) PMID:23674600; (TS17, RNA in situ) PMID:23674600
- Nkx2-1 (NK2 homeobox 1): (TS17, RNA in situ) PMID:9214635; (TS15, RNA in situ) PMID:9214635
- Usp8 (ubiquitin specific peptidase 8): (TS17, immunohistochemistry) PMID:20633544
- Peg3 (paternally expressed 3): (TS15, RNA in situ) PMID:9502736
- Cdkn1c (cyclin dependent kinase inhibitor 1C): (TS17, RNA in situ) PMID:23674600
- Six6 (sine oculis-related homeobox 6): (TS15, RNA in situ) PMID:10381575; (TS15, RNA in situ) PMID:10473118; 1 more
- Sort1 (sortilin 1): (TS15, RNA in situ) PMID:10064893; (TS19, RNA in situ) PMID:10064893
- Tspyl2 (TSPY-like 2): (TS19, immunohistochemistry) PMID:12619135
- Bmp4 (bone morphogenetic protein 4): (TS17, RNA in situ) PMID:23674600
- Otx2 (orthodenticle homeobox 2): (TS17, immunohistochemistry) PMID:21828248

Further genes annotated to more specific terms (28):
- Lama1 (laminin, alpha 1)
- Smad1 (SMAD family member 1)
- Scube1 (signal peptide, CUB domain, EGF-like 1)
- Lamb1 (laminin B1)
- Notch2 (notch 2)
- Crabp2 (cellular retinoic acid binding protein II)
- Spred2 (sprouty-related EVH1 domain containing 2)
- Tgfb2 (transforming growth factor, beta 2)
- Id4 (inhibitor of DNA binding 4)
- Hs6st1 (heparan sulfate 6-O-sulfotransferase 1)
- Epha2 (Eph receptor A2)
- Lhx3 (LIM homeobox protein 3)
- Wnt16 (WNT family member 16)
- Id1 (inhibitor of DNA binding 1, HLH protein)
- Fzd5 (frizzled class receptor 5)
- Gpc4 (glypican 4)
- Wnt11 (WNT family member 11)
- Lhx4 (LIM homeobox protein 4)
- Stra6 (stimulated by retinoic acid gene 6)
- Necab2 (N-terminal EF-hand calcium binding protein 2)
- Id2 (inhibitor of DNA binding 2)
- Dtna (dystrobrevin alpha)
- Gja1 (gap junction protein, alpha 1)
- Rax (retina and anterior neural fold homeobox)
- Maf (MAF bZIP transcription factor)
- Olig2 (oligodendrocyte transcription factor 2)
- Id3 (inhibitor of DNA binding 3)
- Col2a1 (collagen, type II, alpha 1)

Identifier: EMAPA:16647
Parent terms: is a diencephalon gland; part of diencephalon; part of future pituitary
Child terms with annotated genes: infundibular recess of 3rd ventricle (35)
